# BDNF-AS

Organism: Homo sapiens
Source: Enrichr library lncHUB lncRNA Co-Expression
Set type: genes whose expression correlates most with the named gene across public RNA-seq samples
Resource: https://amp.pharm.mssm.edu/lnchub/

Genes (100):
ABAT, ADAM22, ADGRB3, ALDOC, AMER2, APBB1, APC2, ASTN1, ATP1B2, B3GAT1, BAALC, BBS2, CADM2, CDH10, CDH20, CDKL3, CLASP2, CTNND2, DCAKD, DCLK2, DENND5A, DNAJC18, DNER, DTNA, FAM13C,
FAM168A, FEZ1, FMN2, GABARAPL2, GNAO1, GPM6A, GPM6B, GPRC5B, GRIA3, GRIA4, GRIK4, HDHD2, HEPACAM, HEPN1, IGIP, IQCK, JAM2, KCNJ10, KLHL32, LSAMP, MAGI2, MAPT, MTSS2, NCAM1, NDRG2,
NIM1K, NLGN3, PCDHGA1, PCDHGA10, PCDHGA11, PCDHGA12, PCDHGA2, PCDHGA3, PCDHGA4, PCDHGA5, PCDHGA6, PCDHGA7, PCDHGA8, PCDHGA9, PCDHGB1, PCDHGB2, PCDHGB3, PCDHGB4, PCDHGB5, PCDHGB6, PCDHGB7, PCDHGC3, PCDHGC4, PCDHGC5, PEA15,
PEX12, PHYHIPL, PLEKHB1, POU6F1, PPP2R2B, QKI, RAB41, RFTN2, RND2, RTN3, RUFY3, SALL2, SCD5, SERP2, SLAIN1, SNN, SYT11, THRA, TLCD5, TMOD2, TSC22D4, TSPAN7, VXN, WASF3, ZNF843
